Gene set: Lipoatrophic Diabetes Mellitus
Species: Homo sapiens
Database: Harmonizome dataset DisGeNET Gene-Disease Associations
Link: https://www.disgenet.org/browser/0/1/0/C0011859
Set type: disease
Association: gene-disease associations curated from genetic association studies
Measurement: genetic association by data aggregation from genome-wide association and other genetic association studies

Genes (11):
ADRB3 APRT CAV1 CAVIN1 FOS HNF4A INSR MFAP1 PDE3B PPARG SOST
